Organism: Mus musculus
Source: miEAA, miRWalk GO mature

microRNAs (2):
mmu-miR-9-5p mmu-miR-758-3p

microRNA set: GO0009792 embryo development ending in birth or egg hatching
